Set: organelle assembly (GO:0070925)
Species: Drosophila melanogaster
Database: FlyEnrichr library GO Biological Process 2018
Set type: genes annotated to a Gene Ontology biological process

Genes (140):
Atg3 LSm3 CG42366 Oseg6 Rab1 Klp67A sac TP53INP EMC6 CG32819 Ttc26 Cks30A tilB Atg2 Prm Pi3K59F Pp1-87B Arl6 CG32371 TTLL3B Lis-1 CG42383 pbl Zasp52 Atg9
IFT43 Atg13 CG15208 BBS4 Klp10A Eb1 Cenp-C Rab14 chb CG17768 Mgtor EndoA BBS8 mts CG13999 tmod TMEM216 OSCP1 Mlc2 dtr zip Sin1 unc-119 Aduk Atg8b
Atg12 Smn CG14105 Atg18b dia CG18190 Patr-1 Ge-1 Atg5 btv BBS9 Ttc30 Rab23 Edc3 atk IFT20 ctp Pp2A-29B Skel gammaTub37C Tektin-A BBIP1 IFT54 Oseg4 mop
Det Atg7 sau CG3085 Atx2 LSm1 me31B LRR Grip84 rictor Oseg5 cid mars if rempA DCTN1-p150 Atg8a Efhc1 Cep290 BBS5 Wee1 Atg101 DZIP1 Cluap1 p47
Rilpl CG14367 grp Klp64D IFT46 Dhc64C Bug22 CG11760 CG11975 ana1 BBS1 Tektin-C Atg17 TSG101 CG14995 Atg4a up bond Spc105R Atg16 Mhc Atg14 Atg1 Cdlc2 tn
dnd Cc2d2a ana2 wdb kon gammaTub23C Atg6 pnut SH3PX1 Mst27D Dhc16F CG15306 fliI wupA Atg18a
